# molybdopterin synthase activity

Organism: Caenorhabditis elegans
Source: Gene Ontology annotations
Aspect: molecular function
Evidence codes: IEA electronic annotation; ISS sequence or structural similarity

Catalysis of the conversion of precursor Z to molybdopterin, the final step in molybdopterin biosynthesis.

Genes annotated directly (2):
- moc-6 (Molybdopterin synthase sulfur carrier subunit): contributes to, ISS | enables, IEA
- nmrk-1 (Molybdopterin synthase catalytic subunit): enables, IEA

Identifier: GO:0030366
Parent terms: is a sulfurtransferase activity
